Organism: Aspergillus nidulans FGSC A4
Source: Gene Ontology annotations
Aspect: molecular function
Evidence codes: IBA biological aspect of ancestor; IEA electronic annotation

Genes annotated directly (3):
- cpcB (guanine nucleotide-binding protein subunit beta): enables, IBA; IEA
- ANIA_07143: enables, IBA; IEA
- ANIA_02014 (signal recognition particle subunit SRP72): contributes to, IBA

Genes annotated directly: enables, IEA (13):
AN3055 ANIA_02080 ANIA_02939 ANIA_03223 ANIA_03430 ANIA_04015 ANIA_04315 ANIA_05438 ANIA_06651 ANIA_10170 guf1 hex1 tif6

Genes annotated directly: enables, IBA (4):
ANIA_03156, ANIA_06330, ANIA_07721, ANIA_10068

Further genes annotated to more specific terms (8):
ANIA_09437, ANIA_07350, ANIA_10205, ANIA_01256, ANIA_01711, tma22, ANIA_10769, ANIA_04742

GO term: ribosome binding
Binding to a ribosome.
Identifier: GO:0043022
Parent terms: is a ribonucleoprotein complex binding
Child terms with annotated genes: ribosomal large subunit binding (6); ribosomal small subunit binding (4); mitochondrial ribosome binding (1)
